Organism: Bos taurus
Source: Gene Ontology annotations
Aspect: molecular function
Evidence codes: IEA electronic annotation; ISS sequence or structural similarity

Genes annotated directly (2):
- NMT1 (N-myristoyltransferase 1): enables, IEA
- NMT2 (N-myristoyltransferase 2): enables, ISS

GO term: peptidyl-lysine N6-myristoyltransferase activity
Catalysis of the transfer of a myristoyl group to the N6 nitrogen atom on a lysine residue of a peptide or protein molecule.
Identifier: GO:0018030
Parent terms: is a myristoyltransferase activity; is a catalytic activity, acting on a protein
Child terms with annotated genes: CoA-dependent peptidyl-lysine N6-myristoyltransferase activity (1)
